Organism: Danio rerio
Source: Gene Ontology annotations
Aspect: molecular function
Evidence codes: IBA biological aspect of ancestor; IEA electronic annotation

Genes annotated directly (5):
- p4ha1a (prolyl 4-hydroxylase, alpha polypeptide I a): enables, IEA
- p4ha1b (prolyl 4-hydroxylase, alpha polypeptide I b): enables, IEA
- p4ha2: enables, IEA; IBA
- p4ha3 (prolyl 4-hydroxylase, alpha polypeptide III): enables, IEA
- zgc:152670 (zgc:152670): enables, IEA; IBA

GO term: procollagen-proline 4-dioxygenase activity
Catalysis of the reaction: procollagen L-proline + 2-oxoglutarate + O2 = procollagen trans-4-hydroxy-L-proline + succinate + CO2.
Identifier: GO:0004656
Synonyms: procollagen-proline,2-oxoglutarate-4-dioxygenase activity
Parent terms: is a procollagen-proline dioxygenase activity; is a peptidyl-proline 4-dioxygenase activity
